# inositol hexakisphosphate binding

Organism: Xenopus tropicalis
Source: Gene Ontology annotations
Aspect: molecular function
Evidence codes: IBA biological aspect of ancestor; ISS sequence or structural similarity

Binding to inositol hexakisphosphate.

Genes annotated directly (2):
- gle1 (GLE1, RNA export mediator): enables, IBA
- xpr1 (xenotropic and polytropic retrovirus receptor 1): enables, ISS; IBA

Identifier: GO:0000822
Synonyms: InsP6 binding; IP6 binding
Parent terms: is a anion binding; is a alcohol binding
